Basella alba: curated Gene Ontology annotations
Source: UniProt-GOA
Evidence codes: IDA direct assay

defense response to fungus (biological process, GO:0050832)
- P83186 (Alpha-basrubrin): involved in, IDA PMID:11688973
- P83187 (Beta-basrubin): involved in, IDA PMID:11688973

negative regulation of translation (biological process, GO:0017148)
- P83186: involved in, IDA PMID:11688973
- P83187: involved in, IDA PMID:11688973

xenobiotic metabolic process (biological process, GO:0006805)
- P83186: involved in, IDA PMID:11688973
- P83187: involved in, IDA PMID:11688973
